Organism: Homo sapiens
Source: Enrichr library lncHUB lncRNA Co-Expression
Set type: genes whose expression correlates most with the named gene across public RNA-seq samples
Resource: https://amp.pharm.mssm.edu/lnchub/

Genes (100):
- AIP (AHR interacting HSP90 co-chaperone)
- ALKBH4 (alkB homolog 4, lysine demethylase)
- ANTKMT (adenine nucleotide translocase lysine methyltransferase)
- APBB3 (amyloid beta precursor protein binding family B member 3)
- ARIH2OS (ARIH2 opposite strand lncRNA)
- ARL16 (ARF like GTPase 16)
- ARL6IP4 (ARF like GTPase 6 interacting protein 4)
- ATP6AP1L (ATPase H+ transporting accessory protein 1 like (pseudogene))
- B3GAT3 (beta-1,3-glucuronyltransferase 3)
- BLOC1S1 (biogenesis of lysosomal organelles complex 1 subunit 1)
- BRICD5 (BRICHOS domain containing 5)
- C16orf86 (chromosome 16 open reading frame 86)
- C19orf25 (chromosome 19 open reading frame 25)
- CCDC106 (coiled-coil domain containing 106)
- CDKL3 (cyclin dependent kinase like 3)
- CDPF1 (cysteine rich DPF motif domain containing 1)
- CFAP410 (cilia and flagella associated protein 410)
- CHLSN (cholesin)
- CLDND2 (claudin domain containing 2)
- COA5 (cytochrome c oxidase assembly factor 5)
- CUEDC2 (CUE domain containing 2)
- CUTA (cutA divalent cation tolerance homolog)
- CZIB (CXXC motif containing zinc binding protein)
- DALRD3 (DALR anticodon binding domain containing 3)
- DCTN3 (dynactin subunit 3)
- DHPS (deoxyhypusine synthase)
- DMAP1 (DNA methyltransferase 1 associated protein 1)
- DPM3 (dolichyl-phosphate mannosyltransferase subunit 3, regulatory)
- DXO (decapping exoribonuclease)
- EDF1 (endothelial differentiation related factor 1)
- EID2B (EP300 interacting inhibitor of differentiation 2B)
- ELOB (elongin B)
- ELP6 (elongator acetyltransferase complex subunit 6)
- EME2 (essential meiotic structure-specific endonuclease subunit 2)
- FBXO44 (F-box protein 44)
- FDX2 (ferredoxin 2)
- FIS1 (fission, mitochondrial 1)
- FMC1 (formation of mitochondrial complex V assembly factor 1)
- HIRIP3 (HIRA interacting protein 3)
- IFI27L1 (interferon alpha inducible protein 27 like 1)
- LAMTOR4 (late endosomal/lysosomal adaptor, MAPK and MTOR activator 4)
- MBLAC1 (metallo-beta-lactamase domain containing 1)
- MDP1 (magnesium dependent phosphatase 1)
- MICOS13 (mitochondrial contact site and cristae organizing system subunit 13)
- MRPL53 (mitochondrial ribosomal protein L53)
- MRPL54 (mitochondrial ribosomal protein L54)
- MYL5 (myosin light chain 5)
- NAA38 (N-alpha-acetyltransferase 38, NatC auxiliary subunit)
- NAT14 (N-acetyltransferase 14 (putative))
- NDUFA11 (NADH:ubiquinone oxidoreductase subunit A11)
- NDUFA13 (NADH:ubiquinone oxidoreductase subunit A13)
- NDUFA2 (NADH:ubiquinone oxidoreductase subunit A2)
- NDUFA3 (NADH:ubiquinone oxidoreductase subunit A3)
- NDUFB1 (NADH:ubiquinone oxidoreductase subunit B1)
- NDUFB7 (NADH:ubiquinone oxidoreductase subunit B7)
- NDUFB8 (NADH:ubiquinone oxidoreductase subunit B8)
- NDUFS7 (NADH:ubiquinone oxidoreductase core subunit S7)
- NEIL1 (nei like DNA glycosylase 1)
- NPRL2 (NPR2 like, GATOR1 complex subunit)
- NUDT16L1 (nudix hydrolase 16 like 1)
- PAXX (PAXX non-homologous end joining factor)
- PET100 (PET100 cytochrome c oxidase chaperone)
- PEX39 (peroxisomal biogenesis factor 39)
- PFDN5 (prefoldin subunit 5)
- PHPT1 (phosphohistidine phosphatase 1)
- PIN1 (peptidylprolyl cis/trans isomerase, NIMA-interacting 1)
- PRKRIP1 (PRKR interacting protein 1)
- RAB24 (RAB24, member RAS oncogene family)
- REX1BD (required for excision 1-B domain containing)
- RING1 (ring finger protein 1)
- RNASEH2C (ribonuclease H2 subunit C)
- RNF25 (ring finger protein 25)
- SH2B1 (SH2B adaptor protein 1)
- SMIM11 (small integral membrane protein 11)
- SMIM11B
- SNRNP35 (small nuclear ribonucleoprotein U11/U12 subunit 35)
- SPSB3 (splA/ryanodine receptor domain and SOCS box containing 3)
- SRA1 (steroid receptor RNA activator 1)
- SRRM5 (serine/arginine repetitive matrix 5)
- SUGP1 (SURP and G-patch domain containing 1)
- TCEA2 (transcription elongation factor A2)
- TMEM175 (transmembrane protein 175)
- TMEM222 (transmembrane protein 222)
- TMEM42 (transmembrane protein 42)
- TZMP1 (transition zone microprotein 1)
- U2AF1L4 (U2 small nuclear RNA auxiliary factor 1 like 4)
- UBL5 (ubiquitin like 5)
- UBXN1 (UBX domain protein 1)
- UCK1 (uridine-cytidine kinase 1)
- UQCC5 (ubiquinol-cytochrome c reductase complex assembly factor 5)
- UROD (uroporphyrinogen decarboxylase)
- USE1 (unconventional SNARE in the ER 1)
- USP20 (ubiquitin specific peptidase 20)
- WDR83 (WD repeat domain 83)
- XTBD1 (XRN2 binding domain containing 1)
- ZBED11 (zinc finger BED-type containing 11)
- ZFAND2B (zinc finger AN1-type containing 2B)
- ZNF428 (zinc finger protein 428)
- ZNF688 (zinc finger protein 688)
- ZNHIT1 (zinc finger HIT-type containing 1)

Gene set: LINC02062
